ME-1
Homo sapiens, Harmonizome dataset COSMIC Cell Line Gene Mutation Profiles

disease: hybridoma (Cell Line Ontology, CLO_0007654)

Set type: cell line
Association: gene-cell line associations by mutation of gene in cell line
Measurement: gene mutation by data aggregation

Genes (487):
ABCA4, ABCA9, ABCG1, ABCG5, ABI3BP, ABT1, ACAD9, ACP6, ADA, ADCY7, ADCYAP1R1, AGAP2, AGBL5, AGTR1, AHDC1, AHNAK2, AIMP2, ALMS1, ALPK1, ALPL, AMH, ANKRD30A, ANKRD30BL, ANKRD31, ANKRD36C,
ANKS1A, APOB, APOBEC3F, ARHGEF11, ARID2, ARK2C, ARMC6, ARMC7, ART3, ART4, ASIC5, ATP1A1, ATP2C2, AXL, BBS4, BDP1, BLK, BLTP2, BOD1L1, BSN, BTNL3, BTNL9, C2, C2CD3, C3,
C4A, C4B, CACHD1, CACNA1C, CACNA1H, CADPS2, CAMTA1, CAPN11, CAPN5, CASKIN2, CBR1, CCDC63, CCDC91, CCDC93, CCSER1, CD177, CD22, CD4, CDC7, CDHR2, CDK3, CDKL2, CEACAM21, CELSR1, CEP128,
CEP162, CEP350, CEP43, CFI, CGB8, CHD9, CHGB, CHRM2, CILP, CLCC1, CLMN, CNKSR2, CNPPD1, CNTLN, CNTNAP3, CNTNAP3B, COCH, COG6, COL4A6, COL6A3, COPA, CORO7, COX15, CPA4, CPT1A,
CPT1C, CRBN, CRHR2, CRISPLD1, CSPG4, CYP2C9, CYP2F1, CYTH4, DCAF15, DCAF8, DCTN1, DDX47, DDX51, DDX60L, DEDD, DEF8, DHX34, DIAPH1, DLG5, DNAH10, DNAH9, DNAJC13, DOCK7, DSCAM, DSCAML1,
DSTYK, DUOX1, EBNA1BP2, EFCAB8, EFHB, EFR3A, ENKUR, EPAS1, EPHB6, EPS8L1, ERBB3, ERBIN, EVA1A, F10, FAM149A, FAT1, FAT4, FBXL7, FBXO24, FCGBP, FCN1, FEZ2, FGD2, FGFR4, FLNC,
FLT3, FOXJ3, FPGT, FRAS1, FSTL4, GALNT7, GFAP, GOLGA6C, GOT2, GPD2, GPR156, GRID2, GUCY2C, HAX1, HDAC5, HELZ2, HEMK2, HHIP, HIP1, HIP1R, HLA-C, HNMT, HR, HS3ST6, HTR1E,
HYDIN, IARS1, IFNA13, IFNA16, IFNA17, IGSF9, IL17RA, INCENP, INTS7, IRS2, IRX1, ITCH, ITGA2, ITGA7, ITGAE, JCAD, JPT2, KANSL3, KCNK18, KDM1B, KDM4C, KIF27, KIF2B, KIF3B, KIFBP,
KISS1R, KLHDC2, KRABD2, KRTAP23-1, KRTAP9-7, KSR2, LAMA1, LAMA5, LBP, LEF1, LEUTX, LGR6, LIAS, LILRB5, LIMS1, LIPK, LMF1, LNPEP, LNX2, LRIG1, LRP1B, LRRC42, LSG1, MAP10, MEGF6,
MFHAS1, MIA3, MICAL3, MIER2, MIIP, MMP13, MORC1, MOXD1, MPP3, MRC2, MROH2B, MRPS18B, MRS2, MTBP, MTG2, MTNR1A, MUC16, MUC21, MUC6, MX1, MXRA8, MYH9, MYL2, MYO3A, MYO5B,
MYO7A, MYOC, MYOM1, MZF1, NAA80, NAIP, NBAS, NBEAL2, NBPF10, NBPF3, NCOA6, NCOR1, NCOR2, NEFL, NEK11, NFXL1, NIBAN3, NKX3-1, NLRP10, NME2P1, NMRAL1, NOS3, NOTCH3, NOXO1, NPSR1,
NR1I2, NR2C2, NR6A1, NRAS, NSD1, NSMCE2, NSRP1, NT5DC2, NTRK2, NUCLEOLIN, NUDT6, NXPE4, OBI1, ONECUT2, OPLAH, OR10Z1, OR2T2, OR2T33, OR2V1, OR51T1, OR5V1, OSBPL5, OVOL2, P4HA2, PADI4,
PAPLN, PAPPA2, PCDHA2, PCDHGA11, PCDHGA6, PCDHGC5, PCNX1, PDCD11, PDE10A, PDE11A, PDS5B, PDZD2, PEG3, PELI2, PEX5L, PGAP6, PGC, PHGDH, PIEZO1, PITPNM2, PITPNM3, PLA2G2F, PLEC, PLEKHA4, PLEKHA8,
PLEKHH2, PLIN4, PLPP1, PLPPR4, PLXNB2, POM121, POPDC2, POT1, PPFIA2, PPM1D, PPM1K, PRAMEF1, PRAMEF12, PRAMEF4, PRICKLE2, PRKCQ, PRMT1, PRRT2, PSMD1, PTCH1, PTCH2, PTDSS1, PTER, PTHLH, PTPN5,
RAD51AP2, RAMP3, RANBP3L, RARA, RBM22, RETSAT, RHBDF1, RLF, RMDN2, RPE65, RYR1, SACK1H, SAFB2, SALL2, SATB2, SCAF1, SCAP, SCFD1, SCG2, SCIN, SCMH1, SCN1A, SCN2A, SCN7A, SCRIB,
SEC13, SEC61A1, SEL1L3, SELENOI, SEMA6D, SEPTIN8, SFXN3, SGF29, SH2D1B, SHC4, SI, SIGIRR, SIGLEC11, SIRPA, SLC12A6, SLC15A1, SLC15A3, SLC18A3, SLC2A3, SLC30A3, SLC35F1, SLC39A11, SLC39A3, SLC44A3, SLC8A3,
SNRPA, SPATA2, SPC24, SPEM1, SPHK2, SRCAP, SRMS, SRRT, ST7L, SUPT20H, SV2B, SYNE1, SYNJ2, TAFA4, TAOK2, TBC1D4, TBC1D8, TECTA, TEP1, THADA, THUMPD3, TIFAB, TIMELESS, TMC4, TMCO4,
TMED2, TMEM132E, TMEM143, TMEM175, TMPRSS7, TMPRSS9, TMTC4, TNFRSF13B, TNFRSF1A, TNS3, TOGARAM2, TP53, TPM3, TPR, TRIM38, TRIM46, TRPM7, TRPV6, TSEN2, TSPAN14, TTC21B, TTN, TYW1, UBAP2L, UBC,
UBP1, UBXN4, UGT1A4, UNC13B, USF3, VCL, VEGFA, VPS13A, VPS53, WT1, ZCCHC12, ZCCHC8, ZDHHC18, ZFHX4, ZIM2, ZNF138, ZNF169, ZNF175, ZNF28, ZNF292, ZNF324, ZNF333, ZNF347, ZNF440, ZNF479,
ZNF568, ZNF572, ZNF638, ZNF69, ZNF692, ZNF836, ZNF84, ZNF99, ZNG1A, ZRSR2, ZSCAN30, ZSWIM8
